Organism: Homo sapiens
Source: Harmonizome dataset GO Biological Process Annotations
Set type: biological process
Association: gene-biological process associations from curated gene annotations
Measurement: association by literature curation

Genes (75):
IKBKG, ZBP1, IKBKB, EP300, POLR2H, RIPK1, DHX36, DTX4, CHUK, POLR3G, TRIM32, TRIM15, NLRP4, POLR2L, UBA52, POLR3C, TLR7, IRF7, NFKBIA, STAT6, POLR2E, POLR3K, IFIH1, DDX3X, POLR3A,
PRKDC, POLR2K, LRRFIP1, RIGI, CGAS, TLR9, RPS27A, MAVS, TLR4, POLR1C, RIPK2, POLR1D, RELA, POLR3D, NFKBIB, TLR3, MRE11, NFKB1, IFI16, TBK1, XRCC5, UBC, IRF3, RNF135, TREX1,
POLR3H, POLR3GL, XRCC6, CRCP, POLR2F, TICAM1, UBB, IRF1, STING1, CREBBP, DHX58, IRF5, NFKB2, CTNNB1, MYD88, RIPK3, TLR2, POLR3B, DDX41, DHX9, HSPD1, TRIM21, POLR3F, TRIM56, TLR8

Set: positive regulation of type i interferon production
Any process that activates or increases the frequency, rate, or extent of type I interferon production. Type I interferons include the interferon-alpha, beta, delta, episilon, zeta, kappa, tau, and omega gene families. (Gene Ontology, GO_0032481)
Link: http://amigo.geneontology.org/amigo/term/GO:0032481
